Organism: Homo sapiens
Source: Harmonizome dataset PFOCR Pathway Figure Associations 2023
Set type: pathway

Genes (18):
- HLA-DMB (major histocompatibility complex, class II, DM beta)
- CD22 (CD22 molecule)
- PTPRCAP (protein tyrosine phosphatase receptor type C associated protein)
- IL4 (interleukin 4)
- CD3G (CD3 gamma subunit of T-cell receptor complex)
- HLA-DOB (major histocompatibility complex, class II, DO beta)
- SELPLG (selectin P ligand)
- F2 (coagulation factor II, thrombin)
- EBF1 (EBF transcription factor 1)
- CD36 (CD36 molecule (CD36 blood group))
- CP (ceruloplasmin)
- CD46 (CD46 molecule)
- ETS1 (ETS proto-oncogene 1, transcription factor)
- MSN (moesin)
- SPN (sialophorin)
- CD3D (CD3 delta subunit of T-cell receptor complex)
- ATF2 (activating transcription factor 2)
- HLA-DOA (major histocompatibility complex, class II, DO alpha)

Gene set: PMC3153965__F7
Network representation of altered cellular functions during colonization of the mouse colon by A (Pathway Figure Optical Character Recognition, )
Study: PMC3153965
Link: https://pfocr.wikipathways.org/figures/PMC3153965__F7.html
